GO term: transcription regulator inhibitor activity
Species: Arabidopsis thaliana
Database: Gene Ontology annotations
Description: A molecular function regulator that inhibits the activity of a transcription regulator via direct binding and/or post-translational modification.
Identifier: GO:0140416
Parent terms: is a molecular function inhibitor activity
Aspect: molecular function
Evidence codes: IBA biological aspect of ancestor

Genes annotated directly (1):
- DDL (SMAD/FHA domain-containing protein): enables, IBA
